PMC3944098-NIHMS539022-supplement-2.pdf-3-BLK BLK
Homo sapiens, Enrichr library Rummagene kinases

Study: PMC3944098
Set type: gene sets mined from supplementary tables of open-access papers
Resource: https://rummagene.com/

Genes (11):
CD5, IL2RA, RTKN2, PRKCQ, GATA3, ZNF438, SFTPD, TPD52, GRHL2, ARID5B, WDFY4
